Transcription factor: ZNF793 (zinc finger protein 793)
Species: Homo sapiens
Database: ChEA3 tissue library, adipose
Content: genes co-expressed with the factor in samples of this tissue

Co-expressed genes (300):
STK33 SULT1B1 NEDD4 TMEM212 C5AR2 CFAP54 FSIP2 ATXN3 TMEM182 ADAMTSL3 CYSLTR1 SLC35E3 KPNA5 ZNF556 MIPOL1 CFAP92 ATP9B AL023806.1 C4orf36 FRK OLA1P3 OPHN1 SLC9A4 ASTN2 LRRK1
NOS1 CA5A RP5-1000K24.2 PGM5P2 SFTPB POU2AF1 ABHD12B RP11-153M7.3 MAS1 UTS2B RNFT2 ZNF519 ORC4 HELB HHLA1 ANKRD36BP2 RASEF MAB21L3 ZKSCAN3 TMEM45A TBC1D8B ZNF850 MYT1L ACBD7 IYD
MCF2L2 MTCO1P1 UNC80 ZNF620 HHLA2 BLOC1S6 ADGRF1 FAM228B SLC27A5 RPAP2 GSG1 DCDC1 GPR82 MORC4 SH2D3A ZNF774 GABRP C12orf76 CFAP74 FTO RP11-231P20.2 MROH7 PCDH11Y ZNF554 SCGB3A2
OR7D2 FAM241A HAMP CCDC125 CRX HRG ZNF665 KIAA1328 FAR2P1 SGSM1 SLC26A8 PACRGL PARP15 RP11-526A4.1 SLC44A3-AS1 PTGES3L MAST1 SPC25 MOBP FAM227A CCDC122 HERC2P8 HERC2P5 C15orf40 SLCO1A2
AC110926.4 RP11-624J6.2 C2CD3 OR7E94P REXO1L1P AL356289.1 PCSK5 FAM221A CALB1 RP11-566K19.12 NCMAP TCF23 ADAM3A KCNA7 ZNF716 LRTOMT RHBG FUT3 CCDC150 GABRB2 CASP14 ATCAY KIF6 RP11-153I24.5 DAND5
SLC13A5 CTD-2311M21.2 L2HGDH NIBAN3 XKR9 ZC3H11D PCDH11X P2RX5-TAX1BP3 HMGB1P39 LINC02898 WDPCP SLC6A20 RP11-169L17.3 OR4A14P SLC28A2 NANOG ZNF713 RIMS2 AGBL4 CFAP97D1 TNFRSF9 KCNJ6 IDO2 CHRNB4 SLC19A4P
NPAP1 CATSPERG C13orf42 ST8SIA5 HYKK AGBL1 LRRC57 CYB5R5 CEACAM22P CTB-134H23.3 ITIH6 AP005901.1 WFDC1 SULT2A1 RP11-240B13.2 PTCHD1 BCL2L14 ATP10B AL354828.1 STRC HAP1 SPIRE2 CHST9 MDS2 CYP3A5
C2orf81 SRRM1P3 NADSYN1 BCL2L15 IGHVII-30-43 GNRHR2 VSIG1 MUC17 OPRD1 CYP2B6 TSPAN10 CYP4F8 ZNF670-ZNF695 C4BPB HYPK ZFP42 SVOP RP1L1 FAM47E UPB1 IZUMO2 SFT2D2 MTND5P19 TERB1 SKINT1L
CLNK AC012513.4 HTN3 PDE6A RP11-455G16.1 INTU KYNU AL354828.2 PDE4C MTND5P32 HYDIN ANKLE1 CACNG8 LPAL2 DPY19L2P2 TBC1D32 NBPF9 CDC20B PCDHA9 MRPS17P1 ALOX12P2 PRR19 LIN28A MORN3 TEX9
CYP8B1 PLEKHD1 PRR23B ODF2L ELOCP33 NOPCHAP1 AC092933.4 RSPH10B2 RPS6KA5 GOLGA6L7 STMND1 GYG2P1 PEX26 MTND5P35 RPS6P20 CTD-2521M24.4 RP11-10O17.1 KIAA2012 CTC-539A10.7 ZC3H12D NOS2P3 ADAM29 RP11-331G2.6 SPINK9 ADGRG4
CFAP251 REL GOLGA6L1 GNG4 AC009299.4 E2F3P2 MTRFR ZNF365 AC111200.2 LYPD5 HTR1D FBXL18 KIR3DX1 LRRD1 DSG3 POU5F1 CDHR4 GADL1 TMEM52B SHISA9 DPYSL5 ANKRD62 TMEM116 UGT3A1 SCN2B
GABRB3 WTIP RP11-1217F2.9 DNAAF1 ACKR2 KLHL33 HTN1 PRR27 KLF2P4 PLEKHS1 CNKSR3 FUT2 COX6B2 SLC5A5 ASB3 MAP3K15 ADGRD2 CDKL5 RP11-382D8.5 FAM221B PPP5D1P PSG2 SV2C TMPRSS11BNL SPIB
